Relations of Homo sapiens MORF4L1 in curated interaction databases, through Pathway Commons

MORF4L1 interacts with ACTA1 (BioGRID) [PMID 17573780]; ACTB (BioGRID/HPRD) [PMID 12963728, 14966270, 17573780, 35831314]; ACTG1 (BioGRID) [PMID 17573780]; ACTL6A (IntAct/BioGRID/HPRD) [PMID 12963728, 14966270, 15647280, 16230350, 17573780, 35831314]; ACTR5 (HPRD) [PMID 16230350]; ACTR6 (IntAct/HPRD) [PMID 15647280, 16230350, 24463511]; ACTR8 (HPRD) [PMID 16230350]; ACY3 (BioGRID) [PMID 33961781]; AKR1C3 (BioGRID) [PMID 33961781]; ANP32E (IntAct) [PMID 24463511]; AP5S1 (BioGRID) [PMID 33961781]; APEX1 (IntAct) [PMID 20808282]; APP (BioGRID) [PMID 21832049]; ARID3A (IntAct/BioGRID) [PMID 32296183]; ARRDC3 (IntAct/BioGRID) [PMID 25416956]; ASH1L (IntAct/BioGRID) [PMID 26186194, 28514442, 33961781]; BAG1 (BioGRID) [PMID 35831314]; BEND7 (IntAct/BioGRID) [PMID 25416956]; BEX5 (IntAct/BioGRID) [PMID 32296183]; BRCA1 (IntAct/BioGRID) [PMID 20332121, 22193777]; BRCA2 (IntAct/BioGRID) [PMID 20332121, 22193777, 26186194, 33961781]; BRD3 (BioGRID) [PMID 30554943]; BRD8 (IntAct/BioGRID/HPRD) [PMID 12963728, 14966270, 15647280, 16230350, 17573780, 19553677 and 10 more]; BTG3 (IntAct) [PMID 35914814]; C19orf47 (BioGRID) [PMID 26186194].
MORF4L1 interacts with CALM1 (BioGRID) [PMID 15840729]; CALM2 (BioGRID) [PMID 15840729]; CALM3 (BioGRID) [PMID 15840729]; CAMK2B (IntAct/BioGRID) [PMID 25416956, 32296183]; CASP8 (IntAct) [PMID 34591642]; CDC5L (BioGRID) [PMID 20467437]; CEP57L1 (IntAct/BioGRID) [PMID 25416956]; CHTOP (IntAct/BioGRID) [PMID 24981860]; CLU (IntAct) [PMID 31413325]; CTDSP1 (BioGRID) [PMID 33961781]; CUL4B (BioGRID) [PMID 22038470]; CWC27 (IntAct/BioGRID) [PMID 32296183]; DDIT4L (IntAct) [PMID 32296183]; DMAP1 (IntAct/BioGRID/HPRD) [PMID 12963728, 14966270, 15647280, 16230350, 17573780, 24463511 and 4 more]; DNAJB2 (BioGRID) [PMID 26186194]; DRAP1 (IntAct/BioGRID) [PMID 32296183]; DSCR9 (IntAct) [PMID 35914814]; DYSF (IntAct/BioGRID) [PMID 23414517]; E2F4 (BioGRID) [PMID 35253629]; EEF1A1 (IntAct) [PMID 20808282]; EEF2 (IntAct) [PMID 20808282]; EFTUD2 (BioGRID) [PMID 28515276]; ELAVL1 (BioGRID) [PMID 19322201]; ELF1 (IntAct/BioGRID) [PMID 35140242]; ELF2 (IntAct/BioGRID) [PMID 35140242].
MORF4L1 interacts with ELF4 (IntAct/BioGRID) [PMID 35140242]; ELK3 (IntAct/BioGRID) [PMID 35140242]; EMSY (IntAct/BioGRID) [PMID 24981860, 26186194, 26841866, 28514442, 33961781]; ENOPH1 (BioGRID) [PMID 35831314]; EP300 (IntAct/BioGRID) [PMID 20808282]; EP400 (IntAct/BioGRID/HPRD) [PMID 12963728, 14966270, 15647280, 16230350, 19553677, 20332121 and 6 more]; EP400P1 (IntAct/BioGRID) [PMID 26186194, 28514442, 33961781]; EPC1 (IntAct/BioGRID/HPRD) [PMID 12963728, 14966270, 15647280, 16230350, 17573780, 20332121 and 5 more]; EPC2 (IntAct/BioGRID/HPRD) [PMID 14966270, 15647280, 17573780, 20332121, 24463511, 26186194 and 2 more]; EPHX1 (BioGRID) [PMID 33961781]; ESR1 (IntAct/BioGRID) [PMID 31527615]; EZH2 (BioGRID) [PMID 27634302]; FAM114A2 (BioGRID) [PMID 35831314]; FAM13C (IntAct/BioGRID) [PMID 32296183]; FAM9B (IntAct/BioGRID) [PMID 25416956]; FBXO16 (IntAct/BioGRID) [PMID 32296183]; FBXO32 (BioGRID) [PMID 33462405]; FGFR2 (BioGRID) [PMID 24462114]; FHL3 (BioGRID) [PMID 30217970]; FMR1 (IntAct) [PMID 31413325]; FOXR1 (IntAct/BioGRID) [PMID 25609649, 26186194, 28514442, 33961781]; FOXR2 (IntAct/BioGRID) [PMID 26186194, 28514442, 33961781]; FTH1 (HPRD) [PMID 16169070]; FXR2 (IntAct/BioGRID) [PMID 25416956, 32296183]; FZR1 (BioGRID) [PMID 33306668].
MORF4L1 interacts with GATAD1 (IntAct/BioGRID) [PMID 20850016, 22038470, 24981860, 26186194, 26496610, 26841866 and 2 more]; GMCL1 (IntAct/BioGRID) [PMID 25416956, 32296183]; GOLGA2 (IntAct/BioGRID) [PMID 25416956, 32296183]; GOLGA6A (IntAct/BioGRID) [PMID 32296183]; GSC2 (IntAct/BioGRID) [PMID 32296183]; H2AC20 (BioGRID) [PMID 20332121]; H2AX (IntAct) [PMID 22193777]; H2AZ1 (IntAct/BioGRID) [PMID 22467210, 24463511, 33961781, 35271311]; H2AZ2 (BioGRID) [PMID 17573780]; H2BC1 (IntAct/BioGRID) [PMID 26186194, 28514442, 33961781]; H2BC10 (IntAct) [PMID 24463511]; H2BC21 (BioGRID) [PMID 17573780, 20332121]; H2BC4 (IntAct) [PMID 24463511]; H2BC6 (IntAct) [PMID 24463511]; H2BC7 (IntAct) [PMID 24463511]; H2BC8 (IntAct) [PMID 24463511]; H3-3A (BioGRID) [PMID 36089195]; H3-3B (BioGRID) [PMID 36089195]; H3-4 (BioGRID) [PMID 20850016]; H4C1 (BioGRID) [PMID 30804502]; H4C11 (BioGRID) [PMID 30804502]; H4C12 (BioGRID) [PMID 30804502]; H4C13 (BioGRID) [PMID 30804502]; H4C14 (BioGRID) [PMID 30804502]; H4C15 (BioGRID) [PMID 30804502].
MORF4L1 interacts with H4C16 (BioGRID) [PMID 30804502]; H4C2 (BioGRID) [PMID 30804502]; H4C3 (BioGRID) [PMID 30804502]; H4C4 (BioGRID) [PMID 30804502]; H4C5 (BioGRID) [PMID 30804502]; H4C6 (BioGRID) [PMID 30804502]; H4C8 (BioGRID) [PMID 30804502]; H4C9 (BioGRID) [PMID 30804502]; HDAC1 (IntAct/BioGRID) [PMID 17573780, 20332121, 26344197, 28514442, 35831314]; HDAC2 (IntAct/BioGRID) [PMID 14966270, 17573780, 20332121, 24981860, 26344197, 35831314]; HINFP (BioGRID) [PMID 17577209]; HMBOX1 (IntAct/BioGRID) [PMID 25416956, 32296183]; HMG20A (IntAct) [PMID 32296183]; HNRNPH1 (BioGRID) [PMID 26760575]; HNRNPK (BioGRID) [PMID 17573780]; HNRNPM (BioGRID) [PMID 17573780]; HNRNPR (IntAct/BioGRID) [PMID 20808282, 26344197]; HNRNPU (BioGRID) [PMID 17573780]; HSPA1A (IntAct/HPRD) [PMID 12963728, 20808282]; HSPA1B (IntAct/HPRD) [PMID 12963728, 20808282]; HSPA4 (BioGRID) [PMID 17573780, 35271311]; ICA1 (BioGRID) [PMID 26344197]; IKBIP (BioGRID) [PMID 33961781]; IKZF1 (IntAct/BioGRID) [PMID 25416956, 27107012]; ILF2 (IntAct) [PMID 20808282].
MORF4L1 interacts with ILF3 (IntAct) [PMID 20808282]; ING3 (IntAct/BioGRID/HPRD) [PMID 12963728, 14966270, 15647280, 16230350, 16387653, 24463511 and 3 more]; ING5 (BioGRID) [PMID 33961781]; INO80B (HPRD) [PMID 16230350]; INO80C (HPRD) [PMID 16230350]; INO80E (HPRD) [PMID 16230350]; IPO9 (IntAct) [PMID 24463511]; KAT5 (IntAct/BioGRID/HPRD) [PMID 12963728, 14966270, 15647280, 16230350, 17573780, 20332121 and 5 more]; KAT8 (BioGRID) [PMID 12397079]; KDM5A (IntAct/BioGRID) [PMID 17573780, 24981860, 26186194, 28514442, 33961781]; KDM5C (BioGRID) [PMID 33961781]; KPNA1 (BioGRID) [PMID 26344197]; KPNA2 (IntAct/BioGRID) [PMID 32296183]; KPNA6 (BioGRID) [PMID 26344197]; KPNB1 (BioGRID) [PMID 17573780]; L3MBTL3 (IntAct/BioGRID) [PMID 25416956, 32296183]; LHX2 (IntAct/BioGRID) [PMID 32296183]; LIN28A (IntAct) [PMID 34816099]; LMNA (IntAct/BioGRID) [PMID 17573780, 22193777, 24623722]; LZTS2 (IntAct/BioGRID) [PMID 25416956, 32296183]; MAPT (IntAct) [PMID 35063084]; MAX (BioGRID) [PMID 29028833]; MBD6 (BioGRID) [PMID 36180891]; MBTD1 (IntAct/BioGRID) [PMID 17573780, 26186194, 27153538, 28514442, 33961781, 35705031]; MCM2 (IntAct) [PMID 20808282].
MORF4L1 interacts with MCM3 (IntAct) [PMID 20808282]; MCM4 (IntAct) [PMID 20808282]; MCM5 (IntAct) [PMID 20808282]; MCM6 (IntAct) [PMID 20808282]; MCM7 (IntAct) [PMID 20808282]; MEAF6 (IntAct/BioGRID/HPRD) [PMID 12963728, 14966270, 15647280, 16230350, 26186194, 28514442 and 1 more]; MEOX1 (IntAct/BioGRID) [PMID 25416956]; MEOX2 (BioGRID) [PMID 32296183]; MGST1 (BioGRID) [PMID 33961781]; MORF4L2 (IntAct/BioGRID/HPRD) [PMID 12963728, 15647280, 16230350, 19553677, 20808282, 22038470 and 6 more]; MPG (BioGRID) [PMID 23537643]; MPHOSPH10 (IntAct) [PMID 32296183]; MRE11 (IntAct) [PMID 20808282]; MRFAP1 (IntAct/BioGRID/HPRD) [PMID 11500496, 12397079, 16407074, 17008723, 17353931, 17573780 and 9 more]; MRFAP1L1 (IntAct/DIP/BioGRID/HPRD) [PMID 16189514, 16407074, 21516116, 24981860, 25416956, 26186194 and 5 more]; MRGBP (IntAct/DIP/BioGRID/HPRD) [PMID 12963728, 15647280, 16230350, 16407074, 17573780, 18218781 and 12 more]; MRPL12 (IntAct/BioGRID) [PMID 32296183]; MSH6 (BioGRID) [PMID 19553677]; MSL1 (BioGRID) [PMID 19650074]; MYC (IntAct/BioGRID) [PMID 30415952, 35140242, 36424410]; MYCBP (IntAct/BioGRID) [PMID 24981860]; MYCL (IntAct/BioGRID) [PMID 28514442, 33961781]; NAB2 (IntAct/BioGRID) [PMID 25416956, 32296183]; NAV2 (IntAct/BioGRID) [PMID 25416956]; NBR1 (BioGRID) [PMID 33545068].
MORF4L1 interacts with NECAB1 (IntAct/BioGRID) [PMID 32296183]; NFRKB (HPRD) [PMID 16230350]; NKD1 (IntAct/BioGRID) [PMID 32296183]; NME2P1 (BioGRID) [PMID 33961781]; NMI (BioGRID) [PMID 30217970]; NUPR1 (BioGRID) [PMID 19650074]; ORC2 (IntAct) [PMID 20808282]; PALB2 (IntAct/DIP/BioGRID) [PMID 19553677, 20332121, 21466675, 22038470, 22193777, 22244764 and 9 more]; PBXIP1 (IntAct/BioGRID) [PMID 25416956]; PCM1 (BioGRID) [PMID 34133714]; PHF12 (IntAct/DIP/BioGRID/HPRD) [PMID 12391155, 17573780, 19553677, 20332121, 21440557, 22038470 and 8 more]; PHGDH (IntAct/BioGRID) [PMID 24981860]; PIBF1 (IntAct/BioGRID) [PMID 27107012, 32296183]; PICK1 (IntAct/BioGRID) [PMID 32296183]; PLAC1 (IntAct/BioGRID) [PMID 26186194, 28514442]; PLEKHA3 (IntAct/BioGRID) [PMID 32296183]; PPP2R5A (BioGRID) [PMID 33961781]; PPP2R5B (BioGRID) [PMID 33961781]; PPP2R5D (BioGRID) [PMID 33961781]; PRKDC (IntAct) [PMID 20808282, 24463511]; PSMC1 (BioGRID) [PMID 30217970]; RACGAP1 (IntAct/BioGRID) [PMID 25416956]; RAD50 (IntAct) [PMID 20808282]; RAD51 (IntAct/BioGRID) [PMID 20332121, 21466675, 22193777]; RAMP2 (HPRD) [PMID 16230350].
MORF4L1 interacts with RB1 (BioGRID/HPRD) [PMID 11500496, 12397079]; RBBP7 (IntAct/BioGRID) [PMID 17573780, 20332121, 24981860, 26186194, 28514442, 33961781]; RBP2 (BioGRID) [PMID 20332121]; RCBTB2 (IntAct/BioGRID) [PMID 32296183]; RECQL4 (BioGRID) [PMID 29229926]; REEP5 (BioGRID) [PMID 33961781]; REL (IntAct/BioGRID) [PMID 25416956]; RET (BioGRID) [PMID 34133714]; RNF151 (BioGRID) [PMID 33961781]; RNF4 (BioGRID) [PMID 29180619]; ROCK1 (BioGRID) [PMID 35831314]; RPA1 (BioGRID) [PMID 21466675]; RPL10 (IntAct/BioGRID) [PMID 26496610]; RPRD1B (BioGRID) [PMID 35831314]; RPS27A (DIP) [PMID 21706008]; RUFY1 (BioGRID) [PMID 35831314]; RUVBL1 (IntAct/BioGRID/HPRD) [PMID 12963728, 14966270, 15647280, 16230350, 17573780, 20332121 and 5 more]; RUVBL2 (IntAct/BioGRID/HPRD) [PMID 12963728, 14966270, 15647280, 16230350, 17573780, 20332121 and 7 more]; S100A2 (BioGRID) [PMID 33961781]; SGPL1 (IntAct/BioGRID) [PMID 28514442]; SH3GLB2 (BioGRID) [PMID 30217970]; SIN3A (BioGRID) [PMID 14966270]; SIN3B (IntAct/BioGRID) [PMID 17573780, 19553677, 20332121, 24981860, 26186194, 28514442 and 1 more]; SLC16A11 (IntAct) [PMID 28666119]; SNRPC (BioGRID) [PMID 35271311].
MORF4L1 interacts with SNW1 (IntAct) [PMID 20467437]; SPTLC1 (BioGRID) [PMID 35271311]; SRCAP (IntAct/BioGRID/HPRD) [PMID 15647280, 16230350, 17573780, 24463511]; SSRP1 (IntAct) [PMID 24463511]; SUPT16H (IntAct) [PMID 24463511]; SYN3 (BioGRID) [PMID 32296183]; SYNCRIP (IntAct/BioGRID) [PMID 20808282, 26344197]; TAB1 (BioGRID) [PMID 21903422, 33961781]; TEPSIN (IntAct/BioGRID) [PMID 32296183]; TEX11 (BioGRID) [PMID 30217970]; TFCP2 (IntAct/BioGRID) [PMID 25416956]; THAP1 (IntAct/BioGRID) [PMID 25416956]; TLE5 (IntAct/BioGRID) [PMID 32296183]; TNIP1 (IntAct/BioGRID) [PMID 25416956, 31515488]; TNNT1 (IntAct/BioGRID) [PMID 25416956]; TNNT2 (IntAct/BioGRID) [PMID 32296183]; TPT1 (BioGRID) [PMID 28846114]; TRAF2 (IntAct) [PMID 32296183]; TRIM41 (IntAct/BioGRID) [PMID 25416956, 32296183]; TRIM67 (BioGRID) [PMID 36215168]; TROAP (HPRD) [PMID 16230350]; TRRAP (IntAct/BioGRID/HPRD) [PMID 12963728, 14966270, 15647280, 16230350, 19553677, 20332121 and 6 more]; TSC2 (BioGRID) [PMID 33961781]; TTC3 (IntAct) [PMID 35914814]; TUBA1A (BioGRID) [PMID 17573780].
MORF4L1 interacts with TUBA1B (IntAct/BioGRID) [PMID 24981860]; TUBB2A (BioGRID) [PMID 17573780]; TULP3 (IntAct/BioGRID) [PMID 23414517]; UBA52 (DIP) [PMID 21706008]; UBB (DIP) [PMID 21706008]; UBC (IntAct/DIP) [PMID 21706008]; UBP1 (IntAct/BioGRID) [PMID 32296183]; USO1 (BioGRID) [PMID 34133714]; VAPA (BioGRID) [PMID 26344197]; VAPB (BioGRID) [PMID 26344197]; VCP (BioGRID) [PMID 22038470]; VPS26A (IntAct/BioGRID) [PMID 32296183]; VPS72 (IntAct/BioGRID/HPRD) [PMID 15647280, 16230350, 24463511, 26186194, 28514442, 33961781]; WBP11 (IntAct) [PMID 32296183]; XRCC5 (IntAct) [PMID 24463511]; YEATS4 (IntAct/BioGRID/HPRD) [PMID 12963728, 14966270, 15647280, 16230350, 24463511, 26186194 and 3 more]; YIF1A (HPRD) [PMID 12963728]; ZBTB10 (IntAct/BioGRID) [PMID 25416956]; ZBTB26 (IntAct/BioGRID) [PMID 32296183]; ZBTB43 (IntAct/BioGRID) [PMID 32296183]; ZBTB8B (IntAct/BioGRID) [PMID 32296183]; ZBTB9 (IntAct/BioGRID) [PMID 25416956, 31515488, 32296183]; ZC3H7A (IntAct/BioGRID) [PMID 32296183]; ZMPSTE24 (BioGRID) [PMID 33961781]; ZNF131 (BioGRID) [PMID 17573780].
MORF4L1 interacts with ZNF276 (IntAct/BioGRID) [PMID 32296183]; ZNF438 (IntAct/BioGRID) [PMID 32296183]; ZNF449 (IntAct/BioGRID) [PMID 32296183]; ZNHIT1 (IntAct/HPRD) [PMID 15647280, 16230350, 24463511]; ZRANB1 (BioGRID) [PMID 35944360].
MORF4L1 is in a complex with ACTB (IntAct) [PMID 12963728, 14681455, 14966270, 15647280, 27153538]; ACTL6A (IntAct/CORUM) [PMID 12963728, 14681455, 14966270, 15647280, 16387653, 27153538]; BRD8 (IntAct/CORUM) [PMID 12963728, 14681455, 14966270, 15647280, 16387653, 27153538]; DMAP1 (IntAct/CORUM) [PMID 12963728, 14681455, 14966270, 15647280, 16387653, 27153538]; EP400 (IntAct/CORUM) [PMID 12963728, 14681455, 14966270, 15647280, 16387653, 27153538]; EPC1 (IntAct/CORUM) [PMID 12963728, 14681455, 14966270, 15647280, 16387653, 27153538]; EPC2 (IntAct/CORUM) [PMID 12963728, 14681455, 14966270, 15647280, 16387653, 27153538]; ING3 (IntAct/CORUM) [PMID 12963728, 14681455, 14966270, 15647280, 16387653, 27153538]; KAT5 (IntAct/CORUM) [PMID 12963728, 14681455, 14966270, 15647280, 16387653, 27153538]; KAT8 (CORUM) [PMID 12397079]; MBTD1 (IntAct) [PMID 12963728, 14681455, 14966270, 15647280, 27153538]; MEAF6 (IntAct/CORUM) [PMID 12963728, 14681455, 14966270, 15647280, 16387653, 27153538]; MORF4L2 (IntAct/CORUM) [PMID 12963728, 14681455, 14966270, 15647280, 27153538]; MRFAP1 (CORUM) [PMID 11500496, 12397079]; MRGBP (IntAct/CORUM) [PMID 12963728, 14681455, 14966270, 15647280, 27153538]; RB1 (CORUM) [PMID 11500496, 12397079]; RUVBL1 (IntAct/CORUM) [PMID 12963728, 14681455, 14966270, 15647280, 16387653, 27153538]; RUVBL2 (IntAct/CORUM) [PMID 12963728, 14681455, 14966270, 15647280, 16387653, 27153538]; TRRAP (IntAct/CORUM) [PMID 12963728, 14681455, 14966270, 15647280, 16387653, 27153538]; VPS72 (IntAct/CORUM) [PMID 12963728, 14681455, 14966270, 15647280, 27153538]; YEATS4 (IntAct/CORUM) [PMID 12963728, 14681455, 14966270, 15647280, 16387653, 27153538].